Organism: Mus musculus
Source: miEAA, GO Annotations indirect mature

microRNAs (49):
- mmu-miR-124-3p
- mmu-miR-125b-1-3p
- mmu-miR-1264-3p
- mmu-miR-129-5p
- mmu-miR-133a-3p
- mmu-miR-135a-5p
- mmu-miR-15a-5p
- mmu-miR-17-5p
- mmu-miR-181a-5p
- mmu-miR-1897-5p
- mmu-miR-18a-5p
- mmu-miR-19b-3p
- mmu-miR-1a-3p
- mmu-miR-216a-5p
- mmu-miR-223-3p
- mmu-miR-24-3p
- mmu-miR-26a-5p
- mmu-miR-28b
- mmu-miR-28c
- mmu-miR-297a-5p
- mmu-miR-29a-3p
- mmu-miR-29b-3p
- mmu-miR-3057-5p
- mmu-miR-3065-5p
- mmu-miR-3090-5p
- mmu-miR-30a-5p
- mmu-miR-30b-5p
- mmu-miR-30c-5p
- mmu-miR-30d-5p
- mmu-miR-30e-5p
- mmu-miR-325-3p
- mmu-miR-329-3p
- mmu-miR-344f-5p
- mmu-miR-346-3p
- mmu-miR-34b-5p
- mmu-miR-362-3p
- mmu-miR-362-5p
- mmu-miR-384-5p
- mmu-miR-425-5p
- mmu-miR-466i-3p
- mmu-miR-494-3p
- mmu-miR-503-5p
- mmu-miR-5130
- mmu-miR-541-5p
- mmu-miR-712-5p
- mmu-miR-758-3p
- mmu-miR-802-5p
- mmu-miR-9-5p
- mmu-miR-96-5p

microRNA set: steroid binding (GO:0005496)
